# adult antennal lobe local neuron lLN2

Organism: Drosophila melanogaster
Source: FlyBase phenotype annotations (phenotypic class, or the anatomical structure affected)

Local interneuron of the adult antennal lobe that belongs to the lateral antennal lobe neuroblast (ALl1) Notch OFF hemilineage (Schlegel et al., 2021). It targets a relatively large number of glomeruli, but there are several subtypes with different arborization patterns (Tanaka et al., 2021; Scheffer et al., 2020; Schlegel et al., 2021). It contributes to a larger portion of each glomerulus than an lLN1 cell (Tanaka et al., 2012). The majority of these cells (80-90%) are GABAergic (Okada et al., 2009).

Genes whose perturbation gives this phenotype (1):
- chinmo (Chronologically inappropriate morphogenesis): chinmo<1> (somatic clone) PMID:23185131

Identifier: FBbt:00007396
Synonyms: adult antennal lobe local neuron 2; adult local interneuron type B of the lateral AL neuroblast; adult local interneuron type B of the lateral ALl1 neuroblast; AL-LN2; AL-LN2L; antennal lobe local neuron 2L
Parent terms: is a adult antennal lobe local neuron lLN
